regulation of sprouting angiogenesis
Sus scrofa, Gene Ontology annotations

Any process that modulates the frequency, rate or extent of sprouting angiogenesis.

Identifier: GO:1903670
Parent terms: is a regulation of angiogenesis
Regulates: regulates sprouting angiogenesis
Child terms with annotated genes: negative regulation of sprouting angiogenesis (7); positive regulation of sprouting angiogenesis (12)
Aspect: biological process
Evidence codes: IBA biological aspect of ancestor; IEA electronic annotation; ISS sequence or structural similarity

Genes annotated directly (4):
- GLUL (glutamate-ammonia ligase): involved in, ISS
- PPP1R16B (protein phosphatase 1 regulatory subunit 16B): involved in, IBA
- RHOJ (ras homolog family member J): involved in, IEA
- TSPAN18 (tetraspanin 18): involved in, IEA

Further genes annotated to more specific terms (19):
- FGF1 (fibroblast growth factor 1)
- SEMA6A (semaphorin 6A)
- TGM2 (transglutaminase 2)
- CREB3L1 (cAMP responsive element binding protein 3 like 1)
- PIK3CB (phosphatidylinositol-4,5-bisphosphate 3-kinase catalytic subunit beta)
- IL10 (interleukin 10)
- VEGFA (vascular endothelial growth factor A)
- PKM (pyruvate kinase M1/2)
- FUT1 (fucosyltransferase 1 (H blood group))
- DLL1 (delta like canonical Notch ligand 1)
- THBS1 (thrombospondin 1)
- EPN1 (epsin 1)
- TNN (tenascin N)
- ITGA5 (integrin subunit alpha 5)
- JAK1 (Janus kinase 1)
- CLIC3 (chloride intracellular channel 3)
- E2F2 (E2F transcription factor 2)
- JMJD8 (jumonji domain containing 8)
- ALOX5 (arachidonate 5-lipoxygenase)
